Organism: Homo sapiens
Source: RegNetwork

Targets (45):
- ACVR1 (activin A receptor type 1)
- BCAT1 (branched chain amino acid transaminase 1)
- BMP6 (bone morphogenetic protein 6)
- BMPR1A (bone morphogenetic protein receptor type 1A)
- BMPR1B (bone morphogenetic protein receptor type 1B)
- CHMP3 (charged multivesicular body protein 3)
- CXXC5 (CXXC finger protein 5)
- FLNA (filamin A)
- GDF6 (growth differentiation factor 6)
- HBG2 (hemoglobin subunit gamma 2)
- HOXA13 (homeobox A13)
- HOXD13 (homeobox D13)
- ID1 (inhibitor of DNA binding 1)
- ID2 (inhibitor of DNA binding 2)
- ID3 (inhibitor of DNA binding 3)
- ID4 (inhibitor of DNA binding 4)
- MAPK1 (mitogen-activated protein kinase 1)
- MAPK3 (mitogen-activated protein kinase 3)
- MBD1 (methyl-CpG binding domain protein 1)
- MEN1 (menin 1)
- MTMR10 (myotubularin related protein 10)
- PNKP (polynucleotide kinase 3'-phosphatase)
- PPIL4 (peptidylprolyl isomerase like 4)
- PSMD11 (proteasome 26S subunit, non-ATPase 11)
- PTPN12 (protein tyrosine phosphatase non-receptor type 12)
- RBM4 (RNA binding motif protein 4)
- RYR2 (ryanodine receptor 2)
- SF3B1 (splicing factor 3b subunit 1)
- SFPQ (splicing factor proline and glutamine rich)
- SMAD1 (SMAD family member 1)
- SMAD4 (SMAD family member 4)
- SMAD6 (SMAD family member 6)
- SMAD7 (SMAD family member 7)
- SMURF2 (SMAD specific E3 ubiquitin protein ligase 2)
- SNRNP70 (small nuclear ribonucleoprotein U1 subunit 70)
- SNRPA (small nuclear ribonucleoprotein polypeptide A)
- SOX5 (SRY-box transcription factor 5)
- SOX7 (SRY-box transcription factor 7)
- SUV39H1 (SUV39H1 histone lysine methyltransferase)
- SUV39H2 (SUV39H2 histone lysine methyltransferase)
- TOB1 (transducer of ERBB2, 1)
- U2AF2 (U2 small nuclear RNA auxiliary factor 2)
- WWP1 (WW domain containing E3 ubiquitin protein ligase 1)
- ZEB2 (zinc finger E-box binding homeobox 2)
- ZNF8 (zinc finger protein 8)

Regulator: SMAD5 (SMAD family member 5)
